Organism: Sus scrofa
Source: Gene Ontology annotations
Aspect: biological process
Evidence codes: IEA electronic annotation; ISS sequence or structural similarity

Genes annotated directly (3):
- ACACB (acetyl-CoA carboxylase beta): involved in, IEA
- PROX1 (prospero homeobox 1): involved in, IEA
- WT1 (WT1 transcription factor): involved in, ISS

Further genes annotated to more specific terms (9):
- YAP1 (Yes1 associated transcriptional regulator)
- MEF2C (myocyte enhancer factor 2C)
- ERBB4 (erb-b2 receptor tyrosine kinase 4)
- PIM1 (Pim-1 proto-oncogene, serine/threonine kinase)
- TBX20 (T-box transcription factor 20)
- BMP10 (bone morphogenetic protein 10)
- EDN1 (endothelin 1)
- ZFPM2 (zinc finger protein, FOG family member 2)
- NOTCH1 (notch receptor 1)

GO term: positive regulation of heart growth
Any process that increases the rate or extent of heart growth. Heart growth is the increase in size or mass of the heart.
Identifier: GO:0060421
Parent terms: is a positive regulation of organ growth; is a regulation of heart growth
Regulates: positively regulates heart growth
Child terms with annotated genes: positive regulation of cardiac muscle tissue growth (9)
